Transcription factor: Ar (androgen receptor) (part 1 of 3)
Species: Mus musculus
Database: TFLink, small- and large-scale evidence

Targets (10080):
Adamts6, Fam171b, Zscan29, Foxred1, Aanat, Gm8108, Phyhd1, Mrpl15, Slc13a3, Pik3c2a, Rmnd1, Slc10a6, Atp23, Maoa, Tmem203, L3mbtl2, Tmem8b, Disc1, Mknk2, Vim, Ston2, Prpf4b, Rad50, Snapc2, Saxo2,
Mindy2, Ankrd40, Rps10, Togaram1, Atp1a2, Pinlyp, Espn, Brix1, Slc37a3, Chst10, Psmd12, Pus7l, Tepsin, Zdhhc4, Llph, Rrp9, Col2a1, Flrt3, Romo1, Kifc2, Pde12, Mrrf, Aktip, Rell1, Ppox,
Tmed2, Or7a40, Pole3, Rab32, Ano6, Lmo4, Cdc20, Qdpr, Cnih1, Sidt2, Slc37a4, Rnase11, Foxq1, Gpsm1, Msmo1, Ocln, Ptbp1, Tmem198, Iqcg, Rnf24, Ttc7, Glb1l2, Kbtbd12, Ahsg, Med16,
Cdk5rap2, Rab43, Ubxn6, Nup188, Cdh11, Mob4, Slc25a26, Ngrn, Pcnp, Oxsm, Abhd4, Nectin3, Taf3, Nexn, Dnlz, Mex3c, St6galnac6, Gga1, Rpl18, Myo15b, Nap1l1, Tfrc, Lingo3, Gabrp, Tmem143,
Cdk18, Selenbp2, Ptdss1, Ube3a, Extl1, Uqcc1, Arhgef7, Akirin1, Rabep2, Rgl1, Atp13a3, Mcfd2, Cct5, Ift38, Alg14, Chd3, Gm20538, Zbtb8a, Slc35b2, Rcsd1, Swsap1, Senp3, Stk39, Rasl11b, Dnai3,
Arnt, Thnsl1, Stard8, Fis1, Ggt5, Nsmf, Ifnar2, Frmd5, Slc25a11, Ykt6, Adpgk, Cfap44, Kctd5, Mcm3, Anxa3, Il6st, Ap5b1, Ccr2, Zfpm1, Cdh16, Fiz1, Haus1, Fhip1b, Pdcl3, Adh6a,
Slc2a2, Ep300, Azin1, C1qtnf5, Gm28557, Dusp16, Ttc39d, Adam15, Grtp1, Epop, Ccnk, Zfp39, Cyld, Slco1a5, Morn2, Kifc5b, Arhgap39, Cdc42se2, Rasa4, Dpf1, Pofut4, Lman2, Rbm12, Slx4, Mrps14,
Mybbp1a, Igfbp5, Pdcd2l, Pafah1b3, Smarca5, Lamp1, Pdpk1, Kcnip1, Tex14, Mast2, Atf4, Nkx3-1, Unc119b, Gk5, Stk40, Rhbdd1, A330017A19Rik, Kiss1r, Gm8237, Inhca, Tmem230, Septin11, Pdcd6ip, Dym, Ndufab1,
Pkhd1, Bccip, Rif1, Mapkapk2, Ift20, Tdrd5, Klhl18, Cpne2, C1qtnf6, Eef2k, Fah, Rfx2, Gyg1, Zc3h3, Capn2, Tmt1a, Cebpb, Inpp5a, Spns1, Pcgf2, Mboat1, Brk1, Atp6v1b1, R3hcc1l, Gm5447,
Cep350, Ttll13, Cbx5, Slc4a8, Pou2f2, Invs, Xpo5, Zfp598, Cog7, Stmn1, Eef1akmt4, Ninj2, Lyzl4, Slc39a13, Pknox1, Irs1, Elmo2, Cpt1c, Rpl26, Zfp407, Atpsckmt, Gigyf1, Hadhb, Usp45, Pigb,
Abracl, Cibar1, Msh4, Map4k5, Rap1gds1, Gm20489, Rpusd2, Gtf3a, Bpnt2, Zfp830, Col9a3, Agpat2, Jtb, Tubb5, Pdp1, Ly6g6d, Prss57, Bcl7c, Hsf4, Mfsd11, Pik3cg, Ces2h, Hat1, Ccar1, Ccdc126,
Myc, Vsig8, Fgf2, Mtx2, Poll, Brinp2, B4galt4, Gm9978, Myl12a, Phb2, Nim1k, Fam110b, Rtn4rl1, Ccdc93, Ebag9, Wdfy1, Defb2, Nek6, Rrh, Sass6, Uba2, Arhgap11a, Jag1, Pram1, Herc1,
Tsnaxip1, Mcm10, Rars1, Csgalnact1, Slc5a6, Gpr157, Drc3, Teddm1b, Csnk2a2, Dipk2a, Cdpf1, Sfr1, Fam13a, Impa2, Rdh14, Fastkd1, Cyp2b10, Ppp1r21, Pip5k1a, Dynlt2b, Aebp2, Tmem275, Defb18, Tbx20, Skap1,
Snrpn, B4galt5, Trip4, Rps6ka2, Ndufa9, Hs6st1, Pnkp, Fhad1, Idi1, Sf3a3, Zkscan1, Selenok, Dennd10, Enpp6, Kif14, Ptpn11, Snx27, Zmynd10, Dapk1, Wdr38, Por, Tob2, Elavl1, Pik3r2, Sms,
Zfp667, Rapgef3, Rhobtb2, Itln1, Nars1, Qser1, Zfp91, Kctd7, Zfp106, Zfp612, Eaf1, Ptp4a3, Exoc8, Castor2, Serpinb9, Rplp0, Tob1, Rlf, Anks4b, Smad6, Pcdh15, Nfic, Rab34, Tmem91, Rccd1,
Gtf3c3, Vta1, Tbc1d8, Styk1, Poc5, Met, Bloc1s6, Klf9, Arid3b, Lysmd4, Slc25a32, Morc3, Commd10, H2ac22, Ostm1, Luc7l2, Nbr1, Dis3l2, Hopx, Tomm70a, Exoc7, Fpgs, Anapc1, Capn8, Rab11fip5,
Aoc1l1, Pgm1, Mmut, Catspere2, Zfp622, Strada, Ppil4, Fam229b, Ndufb8, Gm42688, Ganab, Grm8, Kdm6b, Trps1, Mrtfa, Dhx35, Kcng3, Rab23, Gramd1a, Abhd15, Snx9, Incenp, Inpp5f, Zhx2, Spata31e2,
Pdzrn4, Uqcrc2, Pdzk1, Slc11a2, Dnph1, Snx18, Cdca8, Alg10, Ppp1r9b, Yipf4, Polr2f, Adap2, Zfp558, Smg9, Tmem126b, Glo1, Atp1a1, Ifi35, Ugcg, Nr6a1, Flywch1, Ctns, Brd10, Ctps2, Abcc10,
Zfp553, Tlcd1, Kin, Rab13, Atp4a, Nus1, Tsg101, Uchl3, N4bp2, Wbp2, Lnpep, Lsm12, Cdnf, Chchd6, Wrap53, Ctnna1, Micall2, Kctd3, Slx9, Prim2, Arhgap23, Irx1, Lrrc75b, Rnf185, Eif2s1,
Zfp358, Eif5b, Pfkfb4, Rassf6, Numb, Fbxo47, Phkg2, Cit, Cinp, Dhx15, Septin9, Casp9, Tm9sf4, Asap2, Rpl27a, Fam89b, Ppp2r5b, Nfkb1, Usp19, Gm20422, Bivm, Gng14, Pla2g12a, Elovl7, Ercc8,
Trmt10a, Ndufv3, Crisp1, Rnase13, Setd7, Fam98a, Ccnc, Lysmd3, Elovl4, Patl1, Zic4, Zfpm2, Gm10382, Acaa1a, Cox18, Rabggtb, R3hcc1, Zfp729a, Sacm1l, Col4a3, Frs3, Cspg4, Rorc, Aldh7a1, Nhsl1,
Slc14a2, Anapc16, Large1, Scrib, Smim31, Avil, Gcn1, Faim, Atg4c, Metap1d, Vezt, Ppfia3, Fkbp9, Ube2l6, Fam76b, Zfp868, Asnsd1, Ctsl, Mcph1, Egln1, Pdss2, Mvb12b, Vwa8, Barhl1, Il1rap,
Gm10113, Ssr4, Fbln2, Rem1, Pkib, Pacs2, Vps50, Eml2, Rps23, Egr3, Tfap2c, Tmem150a, H2ac13, Atp5f1a, Abhd14b, Plin2, Styxl1, Rsl1, Ptpdc1, Cdc42bpb, Vamp4, Caprin2, Plk3, Thy1, Glud1,
Glp1r, Smpd2, Parvb, Vamp1, F2rl1, Slc2a12, Aldh16a1, Pole4, Tpx2, Aldh1b1, Tdrkh, Ddit4l, Mdfic, Gdap2, St6galnac3, Ywhae, Cep120, Uqcrh, Larp4, Ciart, Ppfibp1, Jmjd7, Slc30a5, Lrp12, Nsmaf,
Cbr2, Lhx3, Adgrl1, Ifit1bl2, Mynn, Acot1, Plscr4, Zfp760, Utp15, Cobll1, Ext1, Cxxc1, Epb41l4b, Stkld1, Myrf, Gmppb, 4933415A04Rik, A930002H24Rik, Tsen2, Urb1, Nsmce3, Mrps33, Zfp119a, Hmces, Nipsnap2,
Camsap2, Wfdc6a, Kcnab3, Atp13a5, Ncam2, Dnah10, Nbeal2, Ifitm10, Nptn, Zc3h6, Pum2, Spink1, Jph1, Maff, Mgme1, Slc60a1, Prdm1, 9430015G10Rik, Mtco2, Trim24, Plxna2, Axin1, Tlcd3a, Fcmr, Agbl3,
Nxpe5, Zic5, Rab5if, Mboat2, Rpgrip1, Kcnk13, Mtmr4, Thrsp, St3gal4, Btn2a2, Sphk1, Insr, Hrh4, Mtfr1l, Rbm8a, Ints3, Ctla2a, Klf5, Tmem33, Lzts2, Ctdsp1, Fars2, Zfand4, Supt20, Cryzl2,
Cd4, Zfp551, Msrb2, Fam91a1, Neb, Dusp6, Sspn, Nectin2, Ndfip1, Ubl5, Kcna2, Anxa11, Vtcn1, Pak1, Dab2, Stat3, Lsm10, Ifngr2, Kmt2b, Pyroxd2, Snx1, Klhl29, Malsu1, Snrpb2, Tomm6,
Mdga1, Serpinb5, Polh, Cnpy4, Golt1b, Gpc5, Klf4, Mdh2, Tcf3, Arrdc4, Nrxn2, Hjurp, Prpf38a, Fbxo3, Emg1, Ppp1r8, Scn8a, Cnnm4, Pxmp2, Timm23, Col28a1, Armh1, Rbfox3, Tcn2, Daam1,
Btbd1, Nos2, Aspscr1, Bola3, Tph1, Cetn4, Spaca7, Syne3, Arhgef1, Rbm18, Abcb1b, Zcchc24, Ube2s, Zfp961, Setd3, Aoc2, Gramd1c, C1qc, Nudt8, Baiap2l1, Aasdh, Kdm3b, Aire, Zfp956, Aldh9a1,
Pdgfra, Odf2, Rnf14, Phpt1, Agbl2, Hirip3, Rbm3, Asf1a, Ireb2, Anks3, Tmed6, Mettl16, Tmcc2, Adck2, Septin7, Fcor, Arfgap2, Aifm1, Klhl24, Cald1, Cep55, Cpap, Eps15, Acot7, Cdk4,
Fancf, Gpatch2, Sumf2, Kcnab1, Crtc1, Serpine1, Hmbox1, Rab38, Cyp2c68, Actr3, Bud13, Ctnnbip1, Rpa1, Gtf3c6, Gm9903, Fa2h, Raver2, Mthfr, Pank1, Itprid1, Vcpip1, Trp53, Prorsd1, Bicd2, Tfam,
Tyw5, Rps6ka4, Cyp2ab1, Ndufaf8, Nxf3, Smtn, Gramd4, Wdr36, Tenm4, Trmt112, Katna1, Mafa, Nup58, Esam, Rtcb, Acadm, Irak3, Slc4a2, Endog, Plekha7, Traf5, Mrpl35, Slc25a17, Fam98c, Kank4,
Wdr77, Gngt2, Acp1, Supv3l1, Dpy19l3, Cct2, Sult1e1, Lrrc49, Slc26a1, Necab2, Med7, 4930523C07Rik, Gm11992, Cdkn2b, Rab3gap1, Irf9, Nprl3, Vma12, Septin10, Rnf6, Dusp13, Rmc1, Sdhaf4, Helq, Mtss1,
Kctd13, Cabin1, Spc25, Cep290, Mphosph10, Efcc1, Dpp3, Mcl1, Trank1, Vopp1, Glg1, Zup1, Foxi3, Slc35d1, Fos, Scd1, Zfp688, Gaa, Esyt1, Cdh1, Atoh7, Tex2, Slc38a9, Iqgap1, Apba3,
Gpx4, Dgkd, Phlpp2, Slc66a1, Podxl2, Bap1, Des, Nudc, Zdhhc5, Acy3, Aig1, Rgs9, Rad51ap1, Bricd5, Jagn1, Atxn7l3, Btc, Psmg2, Efl1, Vps9d1, C2cd2, Tmem242, Gid4, Tkfc, Ppp1r12c,
Tep1, Itm2b, Fam162a, Gm10800, Prorp, Ralgapb, H2az2, Lep, Tub, Krt35, Prag1, Zbtb1, Prss16, Marchf5, Ywhag, Arsk, Syngap1, Pdgfd, Lsm14a, Fabp12, Prr14l, Lmbr1l, Ube2e3, Megf6, Abcb10,
Gm10267, Sh3yl1, Npc1, Rbbp7, Srgap1, Polq, Birc2, Carmil3, Alyref2, Sec24a, Ppil6, Tigit, Pnpo, Fkbp8, Dkk3, Ttc21b, Ypel5, Ppwd1, Pmepa1, Pip4k2a, Ankrd12, Serpina1f, Cers6, Cep162, Stx7,
Rab11a, Zfyve9, Pus1, Junb, Eif2s2, Orc5, Mylk3, Letmd1, Myl4, Crtc2, Appl1, Nudt18, Mlycd, Chaf1b, Eny2, Exoc5, Smad7, Rnf182, Eri2, Ss18, Lgals3bp, Zbtb39, Acaa2, Bambi, Msmb,
Plxdc2, Mrps18a, Ngdn, C1d, Map7, Zfp771, Itga9, Cacng8, Mkln1, Gm20503, Xrn1, Lztfl1, Fbxo9, Trim28, Tbc1d17, Rplp1, Psd4, Mme, Zfp180, Bcl3, Cyth3, Zfp276, Haus5, Cyp27a1, Setbp1,
Zfp788, Aup1, Scgb1b3, Prep, Fbxl13, Usp18, Tppp, B430218F22Rik, Dagla, Ccdc28a, Nuggc, Tmem51, Sh3d19, Spast, Srpk2, Pabpc1, Cltc, Gm10309, Dlx4, Parm1, Vps36, Ushbp1, Cttnbp2nl, Abhd3, Rela,
Emilin2, Tmed7, Rev3l, Rdh7, Cndp1, Ogfrl1, Zfp592, Kazn, Sigmar1, Tor1b, Lrrc31, Ears2, Runx2, Mrpl16, Pogk, Eps8, Aco1, Pced1b, Ppcdc, Cbx8, Usp49, Erlec1, Stxbp1, Hrh3, Mal2,
Nckipsd, Fubp1, Tspan12, Marveld2, Oas1b, Srd5a1, Atn1, Hypk, C730034F03Rik, Mob3c, Clpsl2, Slc51a, Cfap61, Plod3, Mzf1, Rprm, Katnal2, Emc8, Brca1, Tsacc, A430033K04Rik, Cnot12, Baiap3, Ppp6r1, Acsl1,
Fntb, Rnps1, Defb13, Sox30, Polr3gl, Spef1l, Nmt1, Tmem234, Fam47e, Irak4, Mfsd8, Psg16, Eif2b3, Rptor, Trpm5, Cry2, Mxd4, Mtcl1, Scnm1, Mef2a, Knop1, Uqcc4, Trabd, Ugt2b34, Mtbp,
Cib2, Snd1, Hdac11, Zbtb43, Mepce, Cyp46a1, Kif19a, Atxn1l, Samd5, Mrfap1, Gns, Dbil5, Cep128, Atg16l2, Trim32, Lrrc40, Smndc1, Dtnb, Pwp2, Tle4, Kif1b, Ap4e1, Anapc13, Akr1c13, Ifnar1,
Setd1a, Ccdc18, Gtf2ird1, Safb2, Chchd5, Flcn, Nol10, Zfp560, Bend5, R3hdm1, Zfp518b, Acly, Psmd3, Chfr, Bscl2, Mfn1, Adam7, Cnp, Rab3ip, Rab2b, Lrp6, Creb5, Ibtk, Tlcd5, Sag,
Triqk, Gk, Defb36, Nip7, Rbm20, Sar1b, Cops3, Tchp, Paqr8, Slx1b, Pdk1, Il1rl2, Ctsh, Atp8b5, Bet1, Helz2, Mus81, Ube3b, Spata33, Mcm8, Nras, Pglyrp1, Api5, Bet1l, Tmem161b,
Ddx55, Cpeb4, Traf3ip2, Map2k5, Nup93, Defb51, Eif3m, Hdac4, Dap3, Srm, Krr1, Uso1, Atp11c, Pappa2, Syvn1, Hemk2, Golga3, Uqcc6, Rhot1, Cdca7, Pbx2, Cdc42ep3, Sgo2, Mrps18b, Hsp90ab1,
Stab1, Ppp1r14b, Pld1, Rbx1, Tnpo3, Atp1b3, Pard6b, Atr, Arel1, Cables2, Ube2v1, Nudcd2, Actr1b, Xylb, Lrrc46, Kctd15, Map4k3, Jmjd6, Inpp1, Sack1a, Tas2r134, Zbed6, Pank2, Pex12, Sephs1,
Zswim7, Unc13b, Atg13, Ca13, Kctd14, Mbtps1, Pcf11, Btbd2, Tmem59, Serinc1, Slc75a1, Dusp5, Fxyd4, Tpmt, Atxn7l1, Gramd2a, Nr4a3, Nudt21, Ftsj1, Zfp507, Etl4, Coq8b, Arhgap28, Slc38a4, Mtmr3,
Nacc1, Spred2, Ca5b, Pdss1, Dusp3, Bzw1, Utp11, Ccdc47, Cog3, Peli1, Papss1, Fam168a, Ufl1, Zfp703, Rtf1, Bri3bp, Txndc17, Kansl3, Scd2, Nktr, Tbx15, Mid1ip1, Plrg1, Gsta3, Pabpn1,
Idnk, Uckl1, Wdr55, Ccdc146, Ercc6l2, Ccdc68, Hltf, Psmc6, Pias2, Map3k7, Rab12, Tnfsf13, Mrln, Rps27a, Cog5, Lmbrd1, Unc5d, Ino80b, Atg9b, Lhx4, Scamp3, Grk6, Hnrnpdl, Hgd, Creb3l4,
Atxn7l3b, Gls, Rpl6, Pde8a, Fdx1, Aurkb, Znrd2, Zbtb6, Wdr19, Stau2, H2ac12, Arl6ip4, Ciao2a, Pqbp1, Tnfsf12, Pex16, Net1, Ist1, Nup214, Kyat3, Ilf3, Eif1b, Ralgapa2, Atp5f1c, Mpv17,
Ero1a, Marveld1, Atp5me, Bpifc, Gm49486, Cnot6l, Fam120b, Ubtd2, Zfand3, Dnhd1, Tmem222, Atl2, Cdc50b, Dok7, Klhdc8b, Aunip, Agl, Ccdc170, Lenep, Uspl1, Morn1, Rdm1, Ttn, Pif1, Tet3,
Ccdc33, Vcpkmt, Mical2, E4f1, Fmo6, Shc1, U2surp, Umad1, Tmprss2, Plagl2, Gapvd1, Vmn1r4, Nr5a1, Topbp1, Nrip2, Kdm1b, Asxl2, Cdkn1c, H2bc21, Ing5, Tfb2m, Angel1, Clic4, Raph1, Samd4,
Cept1, Rictor, Adprh, Tars3, Gna13, Hacl1, Kbtbd11, Tgds, Tmem177, Adgre5, L3mbtl3, Dleu7, Dcp1a, Ucp2, Grb7, Palb2, Sln, Tefm, Ppfibp2, Txlnb, Lig4, Ccnh, Zfp607b, Efna1, Mat2a,
Tmem185b, Apbb3, Eif3b, Klhl28, Plekhf1, Map1lc3b, Etfb, Wnt7b, Prrc2b, Timm17a, Rnf122, Cfap300, Fam186a, Lyrm1, Oplah, Dyrk1b, Aamp, Capns1, Mthfd1, Nt5e, Dhcr7, Stx12, Paf1, Tmem117, Dnmt1,
Lrrc74b, Zbtb22, Pgm3, Stk4, Ccdc74a, Mcrs1, Gzf1, Slf1, App, Tcp1, Rangap1, Hspa13, Nup153, Cyp2e1, Glra1, Grap, Sct, Zswim8, Eaf2, Crls1, Rhob, Ostf1, Ptcd2, Mfap1b, Macroh2a1,
Sin3a, Enpp1, Psen1, Osbpl2, Ddx42, Orai1, Hinfp, Napepld, Abcb9, Gm10842, Irf2, Hacl2, Map3k12, Skic2, Slc1a5, Myh1, Gm42957, Ogg1, Hyal1, Gm9922, Gpx5, Hsd17b7, Vrk2, Brox, Strn3,
Ric8b, Cdk7, Selp, Slc17a9, Nsmce4a, Egr1, Nopchap1, Plk5, Cytip, Prmt5, Ccnl1, H2-M10.2, Mbd2, Ranbp9, Ipcef1, Arid3a, Zfp40, Tdp1, Irgq, Gnai3, Igfn1, Ncor2, Exph5, Usp29, Mrps27,
Ikzf2, Pisd, Hspa9, Snip1, Vpreb1a, Mtrf1l, Sh3glb2, Cables1, Ap3m2, Trim25, Cmtm4, Rbm25, Timm10b, Gm11168, Unc119, Rps3a1, Svep1, Emc4, Acsm5, Abcg2, Dguok, Spata2l, Mymx, Itprip, Rai2,
1700019A02Rik, D630045J12Rik, Eef1d, Inmt, Eda2r, Tpi1, Gpatch8, Ints12, Dusp12, Zkscan3, Trappc9, Col4a4, Fgfr1, Bbox1, Rev1, Parp4, Ripk1, Casc3, Fermt1, Gpr155, Map3k8, Ggact, Zcchc9, Snw1, Slc41a2,
Arfgef2, Tmem98, Cpsf4, Zfp84, Pus7, Dnm1l, Lemd1, Copb1, Gpi1, Tns1, Zfp628, Chmp6, A630001G21Rik, Msantd2, Rbm34, Dnai1, D130043K22Rik, Ndufv2, Narf, Prrc2c, Ankrd17, Ddx10, Txnl4a, Psmb1, Itgb1bp1,
Cpeb2, Il1r1, Trdmt1, Rbm48, Gstm4, Nfatc2, Acad12, Ubxn2b, Fam72a, Sf3b6, Clspn, Sft2d2, Dhx9, Creld2, Zranb3, Bsg, Elf4, Tprn, Krt4, Elp3, Trappc2b, Nprl2, Carm1, Ppp1r15b, Gpr3,
Sub1, Ube2v2, Kctd20, Cdc42se1, Ppp1r3c, Gm9925, Ndufaf2, Glis1, Sptssa, Cntrob, Adnp, Chn1, Mfsd6l, Slc66a3, Camk1d, Fam81a, Pvalb, Tns3, Cnot2, Mylk, Ensa, Wdr47, Ccdc15, Trav7-6, Haghl,
Ccdc61, Prl6a1, Zbtb37, Dhx38, Polk, Prdx6, Hmg20b, Fzr1, Uchl1, Fpgt, Rmdn1, Pdpr, H2ac11, Zc3h15, Ppme1, Abcd3, Noc3l, Hmgn1, Slc22a4, Cenpc1, Kcnk6, Kdm1a, Catsperd, Atp12a, Bloc1s2,
Nfyb, Usp40, Ube2h, Add3, Dtna, Lpl, H4c1, Pex7, Trim2, Ddhd2, Ccdc40, Arl6ip1, Zyx, Tnks2, Hif3a, Smim33, Slc52a2, Zbtb16, Zfp282, Dus4l, Erlin2, Smpd3, Dock7, Sumf1, Zswim9,
Errfi1, Snrpd3, Ets1, Sphk2, Chpt1, Ripply1, Wdr62, Sh3tc2, Neurl4, Phb1, Nfx1, Lrrc45, Naa20, Ddx24, Polr3c, Usp42, Slc39a6, Cfap97, Sgsm3, Msh3, Lrfn2, Vash2, Foxn2, Cpne7, Git1,
Filip1l, Pard6a, Pip5k1c, Ddx11, Sec23a, Slc38a2, Ogfod1, Pin1, Mospd2, Selenos, Slc52a3, Cnep1r1, Cyb5rl, Slc43a2, Fcnb, Zbtb5, Adarb1, Trmu, Slc46a3, Gpld1, Akr1b10, Blzf1, Omd, Ildr1, Rps14,
Tmem87a, Frmd4a, Acaa1b, Fbxw7, Zfp691, Serpina3i, Poc1a, Rab5a, Fam199x, Wnk1, 4933430I17Rik, Mtmr1, Gng5, Nagk, Eps8l2, Wbp11, Mbnl3, Pgrmc2, Zfp639, Slc47a1, Trim6, Zfp446, Fhit, Pxylp1, Cntn4,
Ramac, Coro2b, Kcnh1, Lfng, Rims1, Zfp24, Gm5617, Srpra, Zbtb17, Rin3, Tnf, Tapt1, Ppp2r5d, Myom3, Gas2, Fhl1, Maip1, Zfr2, Gpr19, Pdzd2, Abi1, Htatip2, Rpl37a, Gm5624, Gm14325,
Ptp4a1, Ap1s2, Fam110c, Tle1, Atf5, Sqor, Gdpgp1, Ppp5c, Glt8d1, 2410002F23Rik, Lyn, Ywhaz, Serpina3n, Dctpp1, Lpp, Cep170, Map6d1, Tedc1, Fancb, Pgap2, Scrn2, Ptgs1, Zfp882, Card19, Rhbdf2,
Rnf208, Ccdc87, Aldh3b1, Prnp, Klhl25, Ppp2r1a, Adrb2, Gusb, Adar, Ralb, Liat1, Isyna1, Zfp637, Ncs1, Mns1, Map1lc3a, Taf7, Myo1c, Pitrm1, Snap23, Dnajc2, Rock1, Atp6v1h, Tctn1, Lsp1,
Tpm1, Tmem127, Dusp22, Mkx, Tmprss4, Pcyox1, Atp6v0e2, Aph1c, Gng7, Ccar2, Pex13, Casp8, Gnb4, Reep3, Gstk1, Haus4, Golgb1, Srr, Asb11, Ece1, Adh5, Krt83, Elp4, Fkbp5, Rft1,
Ptbp3, Fndc5, Opcml, Armc1, Kdm3a, St6galnac2, Zfp68, Atp6v0c, Vapb, Lzic, Pip4p1, Chac2, Neto1, Mindy4, Scyl3, Cdc7, Cdc26, Mrm1, Rab14, Slc26a8, Tacc2, Npdc1, Ctu1, Ptpn18, Nob1,
Cracr2a, Arhgef26, Otud7b, Jmjd8, Dusp1, Tcte2, Slc23a4, Pals2, Ankfy1, Tnfaip2, Capn13, Katnip, Bcap31, Pigk, Fgf5, G430095P16Rik, Coa3, Pole, Snx14, Pam, Tdg, Sec22b, Nae1, Rexo4, Tmem82,
Lpcat2, Parl, Tc2n, Uck2, Exo5, St3gal2, Mtif2, Mgst1, Plppr2, Vwa1, Otub1, Ywhah, Pmvk, Ube2g2, Cs, Lrrc47, Pde6d, Adamts14, Arl14ep, Trir, Slc26a6, Rnd2, Agps, Spata6l, Ddb2,
Steap1, Pfn1, Uba7, Zfp157, Mad2l1bp, Kif22, Cog6, Lin7b, Lss, Mblac1, Aaas, Plgrkt, Mars2, Haus3, 9230109A22Rik, Avpi1, Hdhd2, Ncbp1, Dnai4, Pgs1, Tlcd2, Ghrl, Ccdc9b, H2ac4, Gm43517,
Impdh1, Uchl5, Cuzd1, Ehmt1, Abcb5, Crbn, Rbm47, Dstyk, Acvr1c, Aqp1, Zfp90, Per1, Sec22c, Snrnp35, Myo1b, Pik3c2g, Pds5a, Bcar3, Enah, Rusc2, Wdcp, Dmap1, Ikzf3, Polr2m, Mcat,
Apbb1ip, Sertad1, 1600014C23Rik, Bag3, Kbtbd4, Eea1, Bckdhb, Zdhhc16, Fancg, Rerg, Tank, Poli, Aqp8, 4933424G06Rik, Gm10961, Dapk2, Ythdc1, Stx16, Melk, Rnf26, Meltf, Cpox, Colec12, Gm44503, Kctd19,
Trib2, Or10v9, Gne, Derl2, Vps26a, Nfatc3, Zfp503, Cops5, Nipsnap3a, Arid1a, Hint1, Cep85, Btf3l4, Nxt1, Uvrag, Lca5l, Rtf2, Tespa1, Cnnm3, Rfx8, Ptk2, Rnf157, Cenpo, Rab1b, Hbp1,
Map4k4, Slc25a44, Fam117a, Elf3, Mrpl48, Uimc1, Npas2, Arf6, Trip10, Zbtb11, Mlec, Shld1, Pabpc4, Ccnf, Pten, Spdl1, Ddx3x, Cenpu, Il33, C1ql4, Grcc10, Mcam, Cdhr2, Abca2, N4bp2l1,
Btg2, Naaa, Marchf3, Yipf3, Eya2, Mideas, Pik3ip1, Svs6, Ubxn8, Usp1, Mif, Sptb, Csgalnact2, Ankrd9, Zc3h11a, Zfand5, Ppp1ca, Jpt1, Xrra1, Cyb5r2, Zmat1, Mtx3, Nfil3, Acadsb, Slc38a10,
Nab2, Foxo1, Spsb1, Aak1, Usp6nl, Tlr5, Hyal2, Gm7489, Mlxipl, Rpl9, Rad23b, Pgm2, Cirsr, Ptges2, Pmf1, Hnrnpul1, H6pd, Irak2, Ahdc1, Akap13, Neil1, Ap2a1, Snrnp70, Zfp524, Fastkd5,
Boll, Aasdhppt, Serp1, Ssbp1, Tgfa, Gm21983, Psmc3ip, Mrpl9, Becn1, Prickle4, Fam3d, Atp6v1f, Pomt1, Unc5a, Snrpb, Gramd2b, Abl1, Lrpprc, Gtf2i, Tubb6, Oas1c, Gse1, Pierce2, Zbtb34, Galnt1,
Bacc1, Med30, Acad10, Pi4k2a, Cldn2, Frmd4b, Nadk, Get1, Lars1, Mapk6, Insl6, Tmem204, Fbxw4, Rbm38, Ak2, Ppm1l, Zfp708, Ptgds, Rrbp1, Faf2, Tor2a, Slc35a1, Dnajc10, Zfp740, Plxnc1,
Cd2ap, Zfp11, Ugt1a2, Tnfrsf11a, P4hb, Clasp1, Ldb1, P2ry1, Ppp2r2d, Arhgap17, Rcbtb2, Asns, Zfp975, Clcn2, Tstd2, Gcfc2, Ell2, Defb6, Lyplal1, Mdh1, Idh3a, Katnb1, Cryab, Timp4, Ramp1,
Ppm1d, Ube2k, Rpn1, Neurod2, Gcm1, Ctr9, Capza2, Nphp1, Slbp, Gfod2, Itgb3bp, Camkk1, H2ac7, Rere, Ercc3, Osbp2, Lyrm4, Acad11, Cds2, Dph6, Gpat3, Scin, Mul1, Dlgap2, Actr1a,
Prrc2a, Fbxo7, Napb, 3110001I22Rik, Slc12a9, Kmt2e, Map3k6, Fgg, Rfxap, Arhgef39, Gle1, Smad2, Pdk2, Mrps15, Pcdh9, Fam114a2, Rhobtb1, Krtcap2, Adgrf1, Elovl5, Lsm7, Rpusd1, Cd46, Pcif1, Arid1b,
Ipmk, Pgpep1l, Rps13, Ascl4, Ripk4, Bag4, Osbpl10, Ndufb2, Derl3, Polm, Mis18bp1, Nol11, Rhbdl3, Mrpl58, Nudt2, Ece2, Tigd2, Fbxl16, Apobec1, Taf1, Pcsk4, Lrrc61, Glrx, Saxo6, Ppp4r3a,
Rpl13, Tut1, Atp5f1d, Sri, Slc27a1, Myl6, Gramd1b, Tomm40l, Phf10, Dip2c, Med19, Paox, Ninl, Ik, Aadat, Lonrf3, Tm9sf1, Acat1, Vps26b, Gprin3, Or10g9b, Fate1, Sox9, Mthfd2l, Cdk20,
Polr3a, Rdh10, Ank1, Dnajb1, Micu2, Glis3, Tmem135, Psmd6, Kctd21, Spry2, Agk, Psme4, Ticrr, Slc6a2, Rnf214, Stim2, Zfc3h1, Grin2b, Slc38a12, Hoxa4, Lbr, Vps41, Sod1, Dnajc21, Wdr4,
Chmp7, Gnpda1, Nod2, Rap2a, Bicra, Tmem258, Mzt1, Pate13, Oasl2, Syngr2, Fahd1, Asxl3, Tmem238l, Mertk, Mtf1, Bspry, Eif4g2, Rab5c, Cfap184, Prob1, Pet117, Adipor1, Asxl1, Tex15, Trmt61a,
Gtf2h2, Lin54, Cwc27, Gm14862, Slc29a1, Pbsn, Sstr2, Atg2b, D630039A03Rik, Prpf40a, Gm5148, Bod1, Zcchc7, Tcea1, Phf14, Htr6, Vmac, Dap, Acot2, Hmgn3, Fggy, Adgrf4, Zpr1, Srl, Coq10b,
Klf7, Hnrnpab, Soat1, Psmg1, Btbd3, 9130008F23Rik, Bcl2l1, Jakmip3, Prmt9, Nrp2, Sec16b, Fndc7, Mavs, Trim41, Ccdc71, Rabl6, Spryd3, Copa, Thnsl2, Disp2, Rad54l, Tfb1m, Iscu, Atp1b1, Ssmem1,
Mta2, Rhbdl2, Nmi, Cbfb, Carf, Lgi3, Usp34, Arpc3, Cep250, Usp5, Zc3h8, Glcci1, Aurka, Pign, Trim46, Gm28041, Tada2b, Fam216a, Ankrd44, Tbc1d14, Lgr4, Cst3, Kxd1, Prox1, Gm26938,
Rfwd3, Tbrg1, Nol12, Zfp995, Id2, Slc4a4, Slc25a30, Ggta1, Ubash3b, Nf1, Sirt6, Tcta, Ldha, H2ac21, Tomm20, Defb34, Stk36, Rps20, Cers5, Gorasp1, Dph1, Adcy3, Klc4, Fubp3, Fads1,
Eif2ak3, Ldah, Lrp10, Supt7l, Wdr59, Mri1, Gga2, Pls1, Dohh, Lpar6, Gemin5, Ankrd28, Apc, Ssbp2, Ubxn10, Shisa5, Accs, Ttr, Oxld1, Josd2, Tkt, Zfp644, Ptges, Mrpl20, Cnn3,
Mia, Cdin1, Adgrb1, Sap30, Ccdc77, Rexo5, Ago1, Cplane1, Rpe, Dctn4, Rraga, Pck1, Yaf2, Surf1, Spata7, Kbtbd7, Mcub, Agr2, Gpr146, Tcaf3, Nhsl2, Tmc2, Gcnt4, Cfap410, Pkmyt1,
Meiob, Lsm8, Rcbtb1, Eci2, Acbd4, Tprkb, Sfxn4, Sirt1, Ube2g1, Nfkbia, Rbbp9, Sec23ip, Creb1, Entpd5, Pacc1, Dhx29, Supt5, Rnaseh2c, Orc1, Rxra, Tcf12, Dnajb11, Fchsd1, Clic3, Zfp335,
Mrps9, Tubgcp5, Pex10, Celf4, Anapc5, Gm29394, Slc35f4, Sema4c, Pabir1, Plscr1l1, Kcnip3, Lrrc27, Arv1, Flnb, Egln2, Qrsl1, Sult5a1, 4930535I16Rik, Rfc2, Zc3h7a, Slc15a2, Afg1l, Zfp287, Hunk, Pcdhgc3,
Man1a, Rpl7l1, Acvr2a, Slc30a2, Fstl3, Phf8, D2hgdh, Cep135, Cldn4, H2-Q4, Ca2, Stk11ip, Eddm13, Slc28a2b, Ccdc191, Adss2, Reln, Gemin4, Sumo2, Gatd1, Edf1, Ro60, Slc49a3, Plaur, Smg6,
Mapre2, Plpp7, Colgalt1, Hnrnpf, Yap1, Fam219a, Ap1ar, Zfp365, Depdc5, Dnajc14, Commd1, A4gnt, Spink10, Rab4b, Large2, Cep19, Mzt2, Mettl5, Nans, Plekha1, Skic8, Osbpl7, Srsf7, S100a14, Sccpdh,
Apoh, Wdr35, Prelid3b, Pde7a, Oxr1, Spaar, Gsdme, Gm42878, Commd6, Uba3, Tirap, Pts, Epcam, Vgf, Gatad1, 4930503B20Rik, Ubp1, Mpzl1, Zfp367, Mcoln3, Wtap, Sharpin, Syt12, Zmynd12, Eif3j1,
Faah, Cln8, Gigyf2, 1110004F10Rik, Pdzd8, Osbp, Wdr1, Tcea2, Defb45, Amz2, Rpf2, Bend6, Nr4a2, Sowahc, Tpst2, Hibch, Sdhd, Nat10, Sart1, Cby1, Mllt11, Stk35, Trim3, Naa60, Slc6a19,
Ggh, Foxp4, D8Ertd738e, Cmc2, Dnaaf10, Usf3, Metap2, Rnft2, Ssr2, Banp, Ddr1, Prpf18, Repin1, Pdlim2, Tafa3, Slc7a8, Ctnnal1, Rgs7, Limk2, Gna11, Aspdh, Ttc16, Gatb, Aen, Acss1,
Sun2, Rbl1, Kif5c, Eci3, Prss12, Myzap, Smg7, Mllt1, Ndufb6, Zfp839, Mrpl51, Mutyh, Plscr1, Pnma1, Rasa2, Dnai7, Gli1, Mtif3, Vps33a, Lrba, Sil1, Eif2a, Cdca5, Meis1, Lhfpl2,
Ndufb7, Katnbl1, Zc2hc1a, Cebpz, Med26, Zfp174, Nudt12, Lcn2, Sav1, Retreg1, Slc39a4, Polr1c, Sap30bp, Nucleolin, Fam3c, Armc9, Sco2, Ust, Gskip, Klhdc7a, Natd1, Rabgef1, Nudt1, Dzip3, Itpr1,
Map2k6, Ccng2, 8030441M13Rik, Pmm2, Phc2, Tmem167, Cox20, Sppl3, Csnk1a1, Plpbp, Hccs, Rheb, Mapt, Tbl3, Nxnl2, Zfp597, Mark1, Magi1, Dedd, Rxfp3, Zfp1, Acp3, Furin, Capn3, Stk25,
Kif13a, Zkscan17, Ergic1, Exosc1, Klhl36, Grsf1, Syt7, Lap3, Gys2, Map4k2, Mup21, Pigs, Map3k10, Setd2, Cdip1, Wdr11, Apba2, Tmem170b, Pard6g, E2f7, Zfp619, Rasl11a, Cramp1, Lrrc7, Phc3,
Etv3, Shcbp1l, Slc1a4, Snx6, Ntmt1, Epb41l2, Abat, Faap100, Card10, Ubxn1, Prim1, Akt2, Pcbp4, Bmp2k, Rpl23a, Tmem35b, Dennd4a, Tmem63b, Lman1, Asb6, Fbrsl1, Mast3, Ctbp1, Slc20a1, E130208F15Rik,
Snrnp200, Chd1l, Mier1, Pom121l2, B230307C23Rik, Fam151b, Hoxa10, Spata24, Bola1, Cers2, Diras1, 9230112D13Rik, Tk2, Zfp41, Depdc1a, Tprg1l, Gm9758, Zfp408, Klhl11, Gar1, Prpf38b, Fbxo6, Tmem243, Atp6v0a4, Synj2,
Creb3l3, Nolc1, Lama1, Gm20708, Tedc2, Tspan33, Prok2, Sack1h, Gm12258, Pdlim4, Ecpas, Pear1, Srebf1, Ftsj3, Rala, Msi2, Caskin2, Cyren, Spry1, Mgll, Ctdspl2, Zfp617, Surf6, Ggcx, Tab2,
Trim16, Cmtm6, Zfp791, Klhdc2, Gfpt1, Nradd, Msl3, Cflar, Dnase1l2, Idh1, Fbxo46, Nrdc, Ak3, Map3k20, Pdcd4, Arl4c, Midn, Mrps7, Jup, Rab18, Hpn, Rint1, Zfp316, Pcid2, Ankrd6,
Adcy8, Gpatch11, Mrtfb, Rragd, Gfod1, Slc7a6os, Dync1i2, Relb, Rapgef4, Afap1, Epas1, Cc2d1a, Tarbp2, Serpina3m, Zfand6, Asb8, Frat2, Muc3a, Vps33b, Nvl, Tmem210, Gclm, Magi3, Adam19, Pax8,
Apcdd1, Eif2b4, Sema3f, Aga, Als2cl, Cfap20dc, Adat2, Gcnt2, Gata2, Bok, Eme2, Kcns3, Pla2g15, Snx3, Relch, Lyrm7, Fam221b, Exoc1, Tdrd9, S100a1, Stx5a, Grk2, Rac1, Laptm4b, Pop4,
Ppp1r26, Elf1, Ppp3r1, Dtl, Yipf1, Chac1, Gm6658, Akr1c14, Tatdn1, Zfp248, Sfpq, Taf13, Mocs2, Crebzf, Gm1110, Col8a2, Tifa, Pkd2l2, Txnl1, Znhit1, Poc1b, Gpx8, Col6a5, Tmem267, Mios,
Amer3, Ppargc1b, Sack1d, Klhl22, Afg3l2, Moxd1, Fli1, Thsd4, Ip6k2, Cd38, Gm10190, Btg1, Sestd1, Tpgs1, Rnf186, Slc18a3, Lrp4, Acyp1, Il15, Pgam1, Stat5a, Fgf9, Ccdc150, Hook1, Cttn,
Mrpl19, Hpgd, Jade1, Zfyve21, Eps15l1, Phka1, Galnt14, Ifih1, Ccdc159, Il3ra, Mxd3, Dusp23, Dnmt3a, Tbpl1, Atg4b, Banf1, Nr1d2, Inpp5b, Exog, Adsl, Ppp1r1b, Cd9, Fanca, Hspbp1, Ppp2r1b,
Lcn5, B3gat2, Dmac2, 1810024B03Rik, Lig3, Pnpla6, Fbp1, Msrb1, Ube2o, Faiml, Map3k1, Mgat4a, Atp13a2, Poldip3, Egfl7, Chmp1b2, Zfp451, Cyp2j11, Zbtb9, Lbp, Mpnd, Rbbp6, Borcs6, Zfand1, Antkmt,
Gmpr2, Ssrp1, Adamts7, Brsk1, Prmt3, Defb12, Usf1, Exosc2, Med29, Xrcc2, Slc68a1, Phactr4, Exosc9, Dock3, Fam110a, Gtf2h1, Asph, Atp10d, Pcca, Slc27a2, Brd3, Park7, Vangl1, Hs6st3, Rtn1,
Ark2n, Capn15, Eppin, Tra2b, Ankrd29, Pde4c, Aopep, Gabpb2, Cdiptos, Tmcc1, Rabl3, Med22, Glmp, Lrrc20, Lix1, Psmd1, Maea, Suds3, Ccdc134, Mgam, Abcd1, Ruvbl1, Wiz, Pgm5, Slc66a2,
Grip2, Exoc2, Slc7a9, Scnn1a, Prr35, Dcaf8, Zfp750, Adam17, Slc10a7, Zmym6, Slc30a6, Tmc5, Asb13, Clint1, Wasl, Tada2a, Cacybp, Cited2, Slc4a1ap, U2af2, Nebl, Txlna, Rgs12, Idh3b, C1qtnf9,
Kcnj12, Ikbkb, Sfxn5, Mtor, Pigq, Nr2c2, Gm29609, Wnt7a, Acbd3, Gnb1, Stt3a, Ppp1r3b, Adtrp, Snap29, Plpp6, Gm20441, Sema4b, Prss27, Dtymk, Meig1, Smim10l1, Or5p51, Trio, Vps16, Cav1,
Haspin, Tmem150c, Lins1, Mtch1, Rnf103, Ndufa2, Wdr81, Acvr2b, Klb, Bbs9, Mtmr6, Zfp867, Itga3, Pex5, Gm9776, Smarcc1, Amy1, Lmnb1, Nup43, Lrrc36, Odc1, Gprc6a, Abtb1, Tmem106b, Mki67,
Popdc3, Azi2, Hsh2d, Fabp1, Itga2b, Heatr5b, Ca3, Me2, Seh1l, Sipa1l3, Nup133, Wfdc3, Enho, Eprs1, Rbm4, Itgav, Rhpn1, Sfi1, Brd4, P4ha2, Cyp2d26, Cttnbp2, Crygn, Gsr, Etfdh,
Cyp2u1, Cbx2, Gpr82, Stam2, Sult2b1, Gm43552, Ush1g, Myl12b, Zyg11a, Polr1g, Celf1, Dolk, Slc35c1, Wasf2, Srsf2, Wwtr1, Igf1, Rnf20, Zfp982, Srrm3, Pcmtd2, Ap5s1, Slc24a3, Sra1, Commd1b,
Hist1h2ap, Naa80, Thumpd2, Gpam, Snx10, Zfyve16, Ect2, Ephb4, Tnfrsf14, Gpatch4, Rps25, Depdc1b, Ccdc88a, Ippk, Xrcc5, Dctn5, Emid1, Crispld2, Mamdc4, Mapre3, Hes6, Iftap, Dpp8, Txnip, Tbccd1,
Ppp2r5a, Jun, Trit1, Pbld2, Lrrc71, Mosmo, Mpdu1, Hsp90aa1, Wnt3a, Ssbp3, Etv5, Hsph1, Brat1, Erp44, Ahnak2, Sugct, Wnk4, Ddx51, Smox, Mecp2, Kif15, Rbfox2, Lats2, Spata3, Srrd,
Cep85l, Pno1, Cxcl1, Xkr8, Phf5a, Ift52, Klf3, Ascc3, Gipc2, Rbm19, Kcnma1, Tgm2, Ccser2, Dtx4, Tmsb10, Procr, Tmod2, 2700049A03Rik, Tarm1, Dhrs7, Zpbp2, Amotl1, Nedd4l, Stra6, Mical1,
Retreg3, Snu13, Riok3, Kdm5a, Zfp768, Dclre1a, Sufu, Ift172, Akr1b7, Ikbke, Hsp90b1, Traf6, Mgat1, Pard3, Golga4, Erc2, Pepf, Gm10644, Wdr5, Cip2a, Fsd1l, Chmp4c, Ccna2, Dcun1d1, Esr1,
Pheta2, Spag5, Rab11fip1, Tmem271rt, Fcsk, Snx29, Bop1, Fut9, Map3k3, Serinc3, Mtf2, Slc25a33, Spindoc, Slc3a2, B4galt3, Gm826, Vps37a, Ttll1, Mest, Cd24a, Degs1, Dynlt1, Defb23, Coq6, Prkch,
P2ry14, Nbn, Manea, Wbp4, Impa1, Vps53, Zmynd11, Gna12, Srcin1, Ino80, Zfp689, Cd160, Ttc28, Usp25, Reep6, Entr1, Clip1, Mnt, Fuca1, Hexim1, Atg7, Mbd6, Asic2, Tars2, Ogfod3,
Klkb1, Pik3r1, Zfp866, Nsfl1c, Tnk1, Exosc5, Dbt, Ints13, Mapk1ip1, Cln5, Gipc3, Snrpg, Vps11, Hcfc1r1, Mrpl21, Spc24, Cul1, Tusc1, Usp12, Gtf2a1, Utp25, Snta1, Cavin1, Cdkn3, Uhrf1,
Capn10, H2bc18, Cox7a2l, Pik3c3, Col16a1, Cptp, Ptpn3, Ano10, Mttp, Peli2, Ncf2, Ctsz, Fam43a, Nuak2, Cyp2f2, Hivep1, Fbxo8, Rps3, Svip, Sec16a, Prdm4, Taf5, Eif3f, Mapk1ip1l, Mapk1
